Organism: Pseudomonas aeruginosa PAO1
Source: Gene Ontology annotations
Aspect: biological process
Evidence codes: IEA electronic annotation

Genes annotated directly (2):
- arnD (4-deoxy-4-formamido-L-arabinose-phosphoundecaprenol deformylase ArnD): involved in, IEA
- arnC (undecaprenyl-phosphate 4-deoxy-4-formamido-L-arabinose transferase): involved in, IEA

GO term: 4-amino-4-deoxy-alpha-L-arabinopyranosyl undecaprenyl phosphate biosynthetic process
The chemical reactions and pathways resulting in the formation of 4-amino-4-deoxy-alpha-L-arabinopyranosyl undecaprenyl phosphate, a precursor of 4-amino-4-deoxy-L-arabinose (L-Ara4N).
Identifier: GO:0036108
Synonyms: 4-amino-4-deoxy-alpha-L-arabinopyranosyl undecaprenyl phosphate anabolism; 4-amino-4-deoxy-alpha-L-arabinopyranosyl undecaprenyl phosphate biosynthesis; 4-amino-4-deoxy-alpha-L-arabinopyranosyl undecaprenyl phosphate formation; 4-amino-4-deoxy-alpha-L-arabinopyranosyl undecaprenyl phosphate synthesis; undecaprenyl phosphate alpha-L-Ara4N biosynthesis
Parent terms: is a phospholipid biosynthetic process; is a glycolipid biosynthetic process; is a terpenoid biosynthetic process
